Organism: Homo sapiens
Source: DisGeNET, all sources
Class: Disease or Syndrome

Score below 0.1, mostly text-mined (16):
IL11, CXCL10, CCL8, CCL13, CCL20, CX3CL1, TNF, TNFSF13, TNFSF12, IL18R1, EBI3, ANP32B, CXCL13, CXCL16, NOD2, TNFSF12-TNFSF13

Disease: Granulomatous uveitis
UMLS: C0750046
